Organism: Homo sapiens
Source: GenCC gene-disease validity submissions

Genes (2):
- MYH1 (myosin heavy chain 1): limited (autosomal recessive, Ambry Genetics)
- TTN (titin): limited (autosomal dominant, Ambry Genetics)

Disease: hereditary skeletal muscle disorder
Identifier: MONDO:0700223
